# negative regulation of nerve growth factor production (GO:0032904)

Organism: Homo sapiens
Source: miEAA, GO Annotations indirect mature

microRNAs (70):
hsa-miR-4505, hsa-miR-6838-5p, hsa-miR-3153, hsa-miR-6766-5p, hsa-miR-5189-5p, hsa-miR-3689c, hsa-miR-331-3p, hsa-miR-4697-3p, hsa-miR-6739-5p, hsa-miR-6780a-5p, hsa-miR-4726-5p, hsa-miR-30b-3p, hsa-miR-6779-5p, hsa-miR-6758-5p, hsa-miR-424-5p, hsa-miR-6883-5p, hsa-miR-4738-5p, hsa-miR-6733-5p, hsa-miR-4779, hsa-miR-3689b-3p, hsa-miR-107, hsa-miR-6089, hsa-miR-6508-3p, hsa-miR-148a-3p, hsa-miR-6791-5p,
hsa-miR-148b-3p, hsa-miR-4286, hsa-miR-6778-5p, hsa-miR-6076, hsa-miR-1273h-5p, hsa-miR-615-3p, hsa-miR-4253, hsa-miR-24-3p, hsa-miR-6885-5p, hsa-miR-149-3p, hsa-miR-6783-5p, hsa-miR-6785-5p, hsa-miR-140-3p, hsa-miR-103a-3p, hsa-miR-3689a-3p, hsa-miR-16-5p, hsa-miR-520f-3p, hsa-miR-497-5p, hsa-miR-4292, hsa-miR-5787, hsa-miR-6862-5p, hsa-miR-1233-5p, hsa-miR-612, hsa-miR-15a-5p, hsa-miR-1285-3p,
hsa-miR-6860, hsa-miR-3187-5p, hsa-miR-6731-5p, hsa-miR-939-3p, hsa-miR-484, hsa-miR-6797-3p, hsa-miR-152-3p, hsa-miR-15b-5p, hsa-miR-328-5p, hsa-miR-6856-5p, hsa-miR-195-5p, hsa-miR-6721-5p, hsa-miR-6805-5p, hsa-miR-4728-5p, hsa-miR-6799-5p, hsa-miR-7106-5p, hsa-miR-302c-3p, hsa-miR-8085, hsa-miR-4640-5p, hsa-miR-6756-5p
